PMC4131533 F8
Homo sapiens, Enrichr library PFOCR Pathways 2023

Study: PMC4131533
Set type: genes read from a pathway figure of a published paper
Resource: https://pfocr.wikipathways.org/

Genes (21):
PITX2, PPP2CB, IFNG, SMURF2, NOG, PPP2CA, TGFBR1, BMP2, SMAD2, TGFBR2, INHBB, RPS6KB1, SMAD9, RBL1, ID4, SMAD3, ACVR2A, TGFB2, SMAD4, FST, INHBE
